Pathway: PI5P, PP2A and IER3 Regulate PI3K AKT Signaling
Species: Rattus norvegicus
Database: Reactome, Enrichment Map gene sets
Identifier: R-RNO-6811558.1
Note: members projected from human orthologs

Genes (110):
Ppp2r5b, Nrg2, Pip5k1b, Cd28, Vav1, Kl, Fgfr2, Irak1, Ntrk3, Trat1, Fgf2, Pik3ap1, Cd19, Ppp2r5e, Pik3r1, Mapk3, Ptpn11, Areg, Erbb4, Flt3, Klb, Gab2, Esr1, Lck, Fgf9,
Ppp2cb, Pip4k2a, Rac1, Pip5k1c, Pip5k1a, Ppp2ca, Icos, Ppp2r5d, Pik3r3, Hbegf, Ppp2r1b, Il1rap, Fgf10, Cd80, Pik3cb, Cd86, Il33, Frs2, Fgf7, Grb2, Gab1, Ppp2r1a, Myd88, Fgfr3, Pdgfb,
Fgf19, Pik3cg, Pik3ca, Hgf, Pdgfrb, Fgf6, Ppp2r5c, Ppp2r5a, Irak4, Ereg, Pik3r6, Pip4k2b, Fyn, Pik3r2, Fgf20, Ins1, Fgfr4, Fgf8, Fgf22, Fgf18, Irs2, Egf, Src, Kit, Rhog,
Ier3, Bdnf, Btc, Ntf3, Tgfa, Pip4k2c, Rac2, Fgf5, Met, Traf6, Il1rl1, Akt1, Ntrk2, Fgf17, Pdgfa, Strn, Pik3r5, Irs1, Fgf4, Fgf3, Erbb3, Egfr, Pik3cd, Fgfr1, Ntf4,
Fgf16, Fgf23, Erbb2, Nrg3, Kitlg, Pdgfra, Insr, Esr2, Fgf1, Mapk1
